Organism: Danio rerio
Source: Gene Ontology annotations
Aspect: biological process
Evidence codes: IBA biological aspect of ancestor; IDA direct assay; IEA electronic annotation; IEP expression pattern; IGI genetic interaction; IMP mutant phenotype; ISS sequence or structural similarity; NAS non-traceable author statement; TAS traceable author statement

Genes annotated directly (61):
- tfec (transcription factor EC): acts upstream of or within, IMP PMID:27402973
- znf148 (zinc finger protein 148): acts upstream of or within, IMP PMID:16914492; IMP PMID:18250154
- nampt1 (nicotinamide phosphoribosyltransferase 1): acts upstream of or within, IMP PMID:31366618
- spry4 (sprouty homolog 4 (Drosophila)): acts upstream of or within, IMP PMID:16089502
- epoa (erythropoietin a): acts upstream of or within, IDA PMID:17579187; IMP PMID:17706649
- fgf1a (fibroblast growth factor 1a): acts upstream of or within, IMP PMID:17219402
- mfn2 (mitofusin 2): acts upstream of or within, IMP PMID:25010335
- dlc (deltaC): involved in, IEA
- glrx5 (glutaredoxin 5 homolog (S. cerevisiae)): acts upstream of or within, IMP PMID:16110529
- usb1 (U6 snRNA biogenesis 1): acts upstream of or within, IMP PMID:26522474
- arhgef3 (Rho guanine nucleotide exchange factor 3): acts upstream of or within, IMP PMID:22139419
- irf7 (interferon regulatory factor 7): acts upstream of or within, IGI with irf7 PMID:27462426; IGI with ZFIN:ZDB-MIRNAG-090929-151 PMID:27462426; IMP PMID:27462426
- kras (KRas proto-oncogene, GTPase): acts upstream of or within, IMP PMID:18682746
- tet2 (tet methylcytosine dioxygenase 2): acts upstream of or within, IGI with tet3 PMID:26257178
- ptenb (phosphatase and tensin homolog B): acts upstream of or within, IMP PMID:20371743; IMP PMID:24124088
- taf3 (TAF3 RNA polymerase II, TATA box binding protein (TBP)-associated facto): acts upstream of or within, IMP PMID:19777587
- kat8 (lysine acetyltransferase 8): involved in, IEA
- kalrnb (kalirin RhoGEF kinase b): acts upstream of or within, IMP PMID:25010335
- smarcal1 (SWI/SNF related, matrix associated, actin dependent regulator of chromatin, subfamily a-like 1): acts upstream of or within, IMP PMID:20036229
- runx1 (RUNX family transcription factor 1): acts upstream of or within, IMP PMID:15737934; IMP PMID:17559829; IMP PMID:20154212
- ak3 (adenylate kinase 3): acts upstream of or within, IMP PMID:22139419
- pim2 (Pim-2 proto-oncogene, serine/threonine kinase): acts upstream of or within, NAS PMID:10079300
- kalrna (kalirin RhoGEF kinase a): acts upstream of or within, IMP PMID:25010335
- vegfaa (vascular endothelial growth factor Aa): acts upstream of or within, IDA PMID:11578859 | involved in, IMP PMID:11578859
- rpl19 (ribosomal protein L19): acts upstream of or within, IMP PMID:24341334
- rps7 (ribosomal protein S7): acts upstream of or within, IMP PMID:21550419
- lmo2 (LIM domain only 2 (rhombotin-like 1)): involved in, IMP PMID:17090656
- tal1 (T-cell acute lymphocytic leukemia 1): acts upstream of or within, IMP PMID:14602685; IMP PMID:15617691; IDA PMID:16532340; IGI with ZFIN:ZDB-GENO-980202-118 PMID:9499398; 1 more | involved in, IMP PMID:9499398; IMP PMID:9670018
- meox1 (mesenchyme homeobox 1): acts upstream of or within, IMP PMID:25119043
- max (myc associated factor X): acts upstream of or within, IMP PMID:21571218
- zfpm1 (zinc finger protein, FOG family member 1): acts upstream of or within, IMP PMID:18250154
- selp (selectin P): acts upstream of or within, IMP PMID:25931248
- kmt2a (lysine methyltransferase 2A): acts upstream of or within, IMP PMID:21784840
- supt5h (SPT5 homolog, DSIF elongation factor subunit): acts upstream of or within, IMP PMID:21205096
- marchf2 (membrane-associated ring finger (C3HC4) 2): acts upstream of or within, IMP PMID:21571218
- npm1b (nucleophosmin 1b): acts upstream of or within, IMP PMID:20197555
- hbba1 (hemoglobin, beta adult 1): involved in, ISS
- sirt2 (sirtuin 2 (silent mating type information regulation 2, homolog) 2 (S. cerevisiae)): acts upstream of or within, IMP PMID:31366618
- cdx4 (caudal type homeobox 4): acts upstream of or within, IGI with ZFIN:ZDB-GENO-980202-1126, ZFIN:ZDB-MRPHLNO-060602-1 PMID:16457800
- rtkn2 (rhotekin 2): involved in, IBA
- rnf145b (ring finger protein 145b): acts upstream of or within, IMP PMID:22139419
- runx3 (RUNX family transcription factor 3): acts upstream of or within, IEP PMID:14579373; IMP PMID:14579373
- npm1a (nucleophosmin 1a): acts upstream of or within, IMP PMID:20197555
- smox (spermine oxidase): acts upstream of or within, IMP PMID:21571218
- sh2b3 (SH2B adaptor protein 3): involved in, IBA
- cbfb (core-binding factor subunit beta): acts upstream of or within, IMP PMID:24850758
- myb (MYB proto-oncogene, transcription factor): involved in, TAS PMID:29447387
- emilin1a (elastin microfibril interfacer 1a): acts upstream of or within, IMP PMID:21571218
- ciapin1 (cytokine induced apoptosis inhibitor 1): involved in, IEA
- stat1b (signal transducer and activator of transcription 1b): acts upstream of or within, IMP PMID:21914475
- tbpl2 (TATA box binding protein like 2): acts upstream of or within, IMP PMID:19777587 | involved in, IMP PMID:18046332
- tet3 (tet methylcytosine dioxygenase 3): acts upstream of or within, IGI with tet2 PMID:26257178
- il7r (interleukin 7 receptor): involved in, IBA
- parn (poly(A)-specific ribonuclease (deadenylation nuclease)): acts upstream of or within, IMP PMID:26342108
- fbxo5 (F-box protein 5): acts upstream of or within, IMP PMID:19704007
- ptena (phosphatase and tensin homolog A): acts upstream of or within, IMP PMID:24124088
- melk (maternal embryonic leucine zipper kinase): involved in, IMP PMID:16024803
- ifngr1 (interferon gamma receptor 1): acts upstream of or within, IMP PMID:25490269
- pdzk1ip1 (PDZK1 interacting protein 1): acts upstream of or within, IMP PMID:21571218
- mib1 (MIB E3 ubiquitin protein ligase 1): acts upstream of or within, IMP PMID:16166372; IMP PMID:25490269
- cobll1b (cordon-bleu WH2 repeat protein like 1b): acts upstream of or within, IMP PMID:28232743

Shown not to apply (1):
- ehd3 (EH domain containing 3): acts upstream of or within, IMP PMID:22139419

Further genes annotated to more specific terms (271):
abcb10, actr2b, acvr1l, ada2b, adnp2a, adnpa, adnpb, adtrp1, aggf1, ago2, agtpbp1, ak2, akap10, alas2, angptl2b, ap2a1, apoc2, arhgef12a, arhgef12b, armc6, arnt, ash2l, atf4a, atp5if1a, atp5if1b,
batf, bdh2, bif1.1, bif1.2, bmi1a, brd3a, brd4, brf1b, cbx6b, cd79a, cd79b, cdan1, cdc73, cdin1, cebp1, cecr2, cfap251, cftr, chd7, chrd, chtf18, cicb, clocka, clpxa, cpsf1,
crebbpa, csf1ra, csf1rb, csf3a, csnk2b, csrnp1a, cul4a, cxcl8a, cyp2r1, ddx41, ddx46, dhx15, dhx8, dkc1, dld, dnmt1, dock4a, dok2, dpy30, drc9, efna2a, egln1a, egln1b, elavl1a, epas1a,
epb41b, epob, eps15l1b, erg, etnppl, etv5a, etv6, eys, fam76b, fev, flvcr1, g6pc3, gar1, gata2a, gata2b, gemin5, gja1b, gp9, gpr171, gpr183a, hal, haus3, hbae5, hbba2, hdac1,
hdac7a, hdac9b, hemgn, hhex, hif1al, hlx1, hmgcs1, hoxd4a, hscb, ifi30a, ikzf1, irak3, irf2bp2a, irf4a, ism1, jag1a, jag2a, jagn1a, jagn1b, jak1, jak3, jmjd1ca, kdm2bb, kdm6bb, kdsr,
kita, kitb, klf1, klf3, klf6a, kri1, lclat1, lrsam1, lsm8, ltv1, mastl, mbd3b, mbd6, meis1b, mettl3, mfap4.2, mims2, mms22l, mpl, mta3, myca, mycb, mycla, myclb, myct1a,
myef2, naca, nap1l4a, nbeal1, nbeal2, ncoa2, ncoa4, ncor1, nemp1, nfil3, nlrc3l, nol9, nop10, nos1, notch1a, notch1b, notch2, npas4l, npc1, nrros, numbl, pak1, pak4, pdcd2, pdgfrb,
phf8, pir, prdm12b, prdm15, prkcbb, prkdc, ptger4a, ptpn9a, rabl3, rad51, rag1, rag2, rasa3, rbbp7, rbpms, relb, rgs18, rpl10a, rpl27, rpl35, rps15a, rspo1, sae1, sart3, satb1b,
sbds, scml4, scube1, sec23b, setd1ba, sf3b1, sfxn4, si:ch1073-75o15.3, si:ch73-40a2.1, sirt7, slc11a2, slc25a38a, slc25a38b, slc39a6, slc39a7, slc40a1, slc48a1b, slc7a7, slco2b1, smad1, smad9, smarca1, smarcc1a, smarcd2, smchd1,
smim1, smoc2, smyd5, snapc3, spi1b, sptb, srp54, srpra, stat5a, sumf1, sumo1, sumo2b, sumo3a, suv39h1b, tbx20, tcta, tgfb1b, tgfb3, tgfbr2b, thpo, tll1, tmem88a, tnfrsf11a, topbp1, tox,
tp53, tpma, trim33, twsg1b, tyrobp, ube2ia, ube2ib, ufl1, upf1, vap, vcana, vdra, wasla, wnt16, wnt5b, xpr1b, yap1, yjefn3, ythdf2, zbtb11, znf574

GO term: hemopoiesis
The process whose specific outcome is the progression of the myeloid and lymphoid derived organ/tissue systems of the blood and other parts of the body over time, from formation to the mature structure. The site of hemopoiesis is variable during development, but occurs primarily in bone marrow or kidney in many adult vertebrates.
Identifier: GO:0030097
Synonyms: blood cell biosynthesis; blood cell formation; haemopoiesis; hematopoiesis
Parent terms: is a cell development
Child terms with annotated genes: hematopoietic progenitor cell differentiation (71); leukocyte differentiation (67); myeloid cell differentiation (145); embryonic hemopoiesis (65); post-embryonic hemopoiesis (1); definitive hemopoiesis (45); myeloid cell development (60); hematopoietic stem cell proliferation (13)
